Rad51 (RAD51 recombinase)
Mus musculus, ChIP-Atlas target genes

Method: ChIP-seq peaks within 1 kb of the transcription start site, averaged over public experiments; at most 1,000 genes are listed

Genes ranked by mean peak score (582):
Asmt H1f6 Rilp Gtsf1l Vmn2r15 Pex19 Sfi1 Sspn Rps29 Tmem239 Klra1 Sptbn1 Zcchc4 Slc35f4 Nek6 Tmem267 Tusc3 Oasl1 H2-Ea Erdr1x Arhgef16 Kdm2b Serpina11 A930009A15Rik Vamp1
Cdc42ep2 1700020A23Rik Krtap3-3 Shcbp1l Mlip Ydjc Ccdc116 Prph2 Ascl3 Lsm11 Psors1c2 Fbln1 Pakap Arhgap44 Zfp459 Or4d1 Rtkn2 Ctnna3 Ostm1 Scn4a Mttp Bend3 Zc2hc1b Slfn5 Mgst2
Stx16 Mcmbp Cfap69 Aldh1a7 Cox10 Prame62 Morn2 Dhx57 Setdb1 Hdac10 Krt42 Tnp1 Tex101 Hspb7 Fcer1g Lztfl1 Cdk20 Dusp26 Dmrtc1b Micos10 Vmn1r57 4933409G03Rik Vmn2r4 Atp1b4 Ptgdr
Bcl2l2 Vmn1r59 Zfp961 Vnn3 Fa2h Saxo1 Ap1g1 Or13d1 Zbtb3 Champ1 Tshz1 Zfp12 Rbck1 Dut Sacm1l Cd1d1 Zp2 Mrpl44 Prp2 Elapor1 Cfap276 Taco1 Nrf1 Noct Sstr4
Stk4 Rab33b Pim1 Rps3 Naaa Rusc2 4930579F01Rik Trim69 Ddx50 Btbd35f26 Btbd35f18 Btbd35f11 Btbd35f10 Fbrsl1 Nobox Fyco1 Dlx2 Wdr11 Or2t26 Slc39a13 Mtfmt Mrpl1 Mrpl21 Ighmbp2 Slc10a5
Aunip Ddost Alyref2 Zfp984 Myt1 Nudt15 Paqr3 Fbxo43 Pex3 Adat2 Mid1 Rad54l2 Sun5 Ints12 Gstcd Galnt2 Sgk2 H2-M10.3 Ccdc152 Catspere2 Dux Cpsf1 Vti1b Skint11 Zfp521
Npm2 Med23 Birc2 Smg8 AI182371 Eef2k Mlst8 Snx1 Mtmr7 Ciao2a Dus1l Mrpl30 Mitd1 Robo2 Ifi203 Ext1 Ttc4 Nup54 Or4f53 Ppp1r12b Spata31e2 Vmn2r112 Mtrnr2l7 5730455P16Rik Ndufaf1
Slc38a6 Ndufs3 Kbtbd4 Zfp268 Prox2 Or10d1b Ndufs7 Gm32856 Cyfip2 Prepl Camkmt Crebzf Gpm6a Zfp777 Nr2f2 Dynlrb1 Ppip5k2 Gin1 Ppp1r13b Cdc16 Btbd35f16 Btbd35f15 Tcerg1 Gigyf1 Vmn1r90
Pycr1 Dmap1 Acvr2a Vmn2r10 Tac2 Or2z2 Zfp213 Tas2r136 Dffb Cep104 Ankrd61 Spz1 Urgcp Mrpl39 Hus1b Zfp560 Tnfrsf26 Tlr1 Mtg1 Xbp1 Lztr1 Dusp3 Tsnax Trappc6b Nudt1
Kansl2 Scpppq1 Tm4sf1 Slc25a38 Rnf216 Ptcd2 Mrps27 Synpo2 Bms1 Hectd4 Rab23 Gvin1 Gvin2 Tatdn3 Nsl1 Kif13a Ubr4 Pole3 Bcl2 4933430I17Rik Tbc1d7 Proser3 Fancg Vps26a Tut7
Tma16 Szrd1 Sdhaf3 Alkbh3 Evi5 Eif4g2 Mrnip Klra3 Mlec Bgn Pramel12 Ccdc57 Cacna1c Polr2h Nme1 Clcn4 Slc39a6 Elp2 Psmc3ip Eif4e2 Zfp433 Wdr36 Mrps18c Helq Gm32687
Acads Srrt Samd11 Gm13287 Gm13285 Gm13275 Atp6v1h Scml4 Pcmt1 Prkce Glrx2 Uspl1 Ublcp1 Tomm7 Sod2 Ncmap Mrps31 Mllt10 H2bc6 Eid1 Dnajc19 Cep135 Sinhcaf Hdgf Ccl3
Maf Iqch Hdac4 Cd151 Aagab Top1 Rpl37 Rbm39 Nsfl1c Gm13290 Gm13289 Gm13288 Dcp1a Mia2 Utp25 Mex3c Zdhhc20 Ropn1 Otud7b Mrpl3 Kctd6 Itgb3bp Fus Fam149b Efcab7
Ecd Cnr1 Srp19 Rnaset2b Zcrb1 Pphln1 Dcaf10 Cstf2t Zfp869 Dscc1 Trp53rkb Uqcrc1 Rnaseh2b Pdzph1 Eefsec Phkb Mre11a Itfg1 Ggact Chordc1 Bclaf1 Ankrd49 Strn3 Entrep1 Ap4s1
Rnf187 Rap1gds1 Psph Cct6a Cnbp Ccdc6 Zfp618 Zfand6 Gm51573 Birc6 Arih1 Smarca5 Vps13b Tyw5 Tnpo3 Psmc2 Maip1 Ints14 Dld Cdk11b Bnip2 Cnot10 Asb11 Nudcd3 Hjurp
A730008H23Rik H2-Oa Fam227b Dtwd1 Arf2 Zcchc7 Zc3h7a Ndufa12 Dlst Ddx59 Slc33a1 Rdm1 Gm13283 Fyb2 Emid1 Stx18 Ssbp1 Srsf7 Psip1 Pih1d2 Nsa2 Nkapd1 Mms22l Isy1 Ibtk
Gfm2 Dpy19l4 Ago3 Abca5 Ogfrl1 Gm1096 Psmf1 Chpt1 Arid1b Zfp980 Amt Fmo9 Man2c1 Rbm4b Zfp959 Zdhhc16 Wasl Vmp1 Sri Slc35a3 Ptrh2 Prdm4 Pdss2 Parp11 Nbn
Mthfs Mettl9 Insig2 Exosc1 Clec1a Cbll1 Cacybp 2310057M21Rik Rps6ka5 Mrpl58 Ddx39b Rrbp1 Hnrnpab Rad23b H2bc1 H2ac1 Dema1 Togaram1 Klhl28 Dlgap4 Apobec1 Trmt10c Tigd2 Speer4c1 Prps1l3
Mipol1 Cycs Tdrd3 Ppil3 Nif3l1 Mark2 Arv1 Zfp119a Smg7 Slc35a1 Prdx1 Morc2a Micu2 H3f3b Gabpb2 Diaph1 Cep295 Ccnl1 Asf1a Zfp978 Stox2 Zmat1 Rpl21 Bmyc Vegfc
Spin2-ps1 Plxna1 Spin2j Tuft1 Coa8 Bag5 Nxf1 Zmym1 Zfp991 Zfp661 Scai Phrf1 Kbtbd7 Gm4787 Plekha8 Kifc5b Kcnmb4 Cltc Hdac5 Slc20a1 Paip1 Drc8 Cpped1 Hapstr1 Ube2j2
Tm2d3 Zfp623 Ulk2 Tex22 Slc12a2 Hspa5 Fbxo4 Cdk7 Zfc3h1 Ubxn4 Txnl1 Thap2 Rbm33 Mesd Invs Hdac2 Erp44 Ccdc91 Sycp3 Man1a2 Syncrip Sf3a3 Pcid2 Mettl23 Cul4a
Nmnat1 Lzic Znrf2 Scaf4 Qki 3110040M04Rik Snap91 Tm4sf19 Timeless Htr7 Homer1 Dnajc24 Commd1 Ccdc174 Calcrl 4930453N24Rik Tcte3 Dynlt2a2 Dynlt2a3 Ermard Dynlt1f Dynlt1c Mrpl20 Zdhhc6 Vti1a
Ncapg2 Hnrnpa2b1 Dnajc21 Cbx3 4933428G20Rik Zfp518a Wdr27 Trps1 Sugct Slmap Mplkip Mettl17 Gm51425 Dpy19l1 1600012H06Rik Nlk Trio Cul5 Washc2 Setdb2 Gm45935 Cers6 Cat Cab39l Rbsn
Nfyb Zfyve1 Morf4l1b Chaf1a Slc26a2 Usp33 Mbnl2
